# bispecific

Organism: Homo sapiens
Source: Harmonizome dataset GeneRIF Biological Term Annotations
Set type: biological term
Association: gene-biological term associations from literature-supported statements describing functions of genes
Measurement: association by literature curation

Genes (11):
- CD33 (CD33 molecule)
- CD34 (CD34 molecule)
- CTLA4 (cytotoxic T-lymphocyte associated protein 4)
- EGFR (epidermal growth factor receptor)
- EPCAM (epithelial cell adhesion molecule)
- ERBB2 (erb-b2 receptor tyrosine kinase 2)
- ERBB3 (erb-b2 receptor tyrosine kinase 3)
- FCAR (Fc alpha receptor)
- FCGR3A (Fc gamma receptor IIIa)
- IGF1R (insulin like growth factor 1 receptor)
- PTPRC (protein tyrosine phosphatase receptor type C)
